Relations of Homo sapiens PIF1 in curated interaction databases, through Pathway Commons

PIF1 interacts with ANKHD1 (BioGRID) [PMID 33961781]; ATP23 (BioGRID) [PMID 33961781]; DCAF11 (BioGRID) [PMID 33961781]; DICER1 (BioGRID) [PMID 33961781]; GMNN (BioGRID) [PMID 33961781]; HNF4A (BIND) [PMID 14988562]; HNRNPH1 (BioGRID) [PMID 26760575]; HSF2 (IntAct) [PMID 25036637]; KCTD12 (BioGRID) [PMID 33961781]; PASK (BioGRID) [PMID 33961781]; PCBP3 (BioGRID) [PMID 33961781]; PIPSL (BioGRID) [PMID 33961781]; PPP2R2D (BioGRID) [PMID 33961781]; S100B (BioGRID) [PMID 33961781]; ZNRD2 (IntAct/BioGRID) [PMID 28514442, 33961781].